Organism: Escherichia coli K-12
Source: Gene Ontology annotations
Aspect: molecular function
Evidence codes: IBA biological aspect of ancestor; IDA direct assay; IEA electronic annotation

Genes annotated directly (4):
- bfr (bacterioferritin): enables, IDA PMID:10769150; IDA PMID:10769510; IEA; IBA
- cueO (multicopper oxidase CueO): enables, IDA PMID:11466290; IDA PMID:11527384; IBA
- ftnA (ferritin iron storage protein): enables, IDA PMID:9720927; IBA
- ftnB (putative ferritin-like protein): enables, IBA

GO term: ferroxidase activity
Catalysis of the reaction: 4 Fe2+ + 4 H+ + O2 = 4 Fe3+ + 2 H2O.
Identifier: GO:0004322
Parent terms: is a oxidoreductase activity, acting on metal ions, oxygen as acceptor
